# mir-135

Organism: Gallus gallus
Source: miEAA, miRBase Family precursor

microRNAs (3):
gga-mir-135a-1 gga-mir-135a-2 gga-mir-135a-3
